Organism: Rattus norvegicus
Source: Alliance of Genome Resources disease annotations
Evidence codes: IEA electronic annotation

Associated genes (2):
- Disc1 (DISC1 scaffold protein): implicated via orthology, IEA based on DISC1 (Hsa)
- Slc25a12 (solute carrier family 25 member 12): implicated via orthology, IEA based on SLC25A12 (Hsa)

Disease: Asperger syndrome
An autism spectrum disorder that is characterized by significant difficulties in social interaction, along with restricted and repetitive patterns of behavior and interests. It differs from other autism spectrum disorders by its relative preservation of linguistic and cognitive development.
Identifier: DOID:0050432
Synonyms: Asperger's disease; Asperger's diseases; Asperger's disorder; Asperger's syndrome; Asperger disease; Asperger disorder
Parent terms: is a autism spectrum disorder; is a syndrome
